progressive leukoencephalopathy with ovarian failure
Mus musculus, Alliance of Genome Resources disease annotations

An leukodystrophy characterized by loss of motor and cognitive skills, usually with onset in young adulthood, that has material basis in compound heterozygous mutation in the AARS2 gene on chromosome 6p21.

Identifier: DOID:0070396
Synonyms: LKENP
Parent terms: is a autosomal recessive disease; is a leukodystrophy; is a ovarian disease; is a Leukoencephalopathies
Evidence codes: IEA electronic annotation

Associated genes (1):
- Aars2 (alanyl-tRNA synthetase 2, mitochondrial): implicated via orthology, IEA based on AARS2 (Hsa)
